Puffinus opisthomelas: curated Gene Ontology annotations
Source: UniProt-GOA
Evidence codes: ISS sequence or structural similarity

mitochondrial inner membrane (cellular component, GO:0005743)
- MT-CYB (Cytochrome b): located in, ISS
